advanced sleep phase syndrome 4
Homo sapiens, Rat Genome Database disease ontology annotations

An advanced sleep phase syndrome that has material basis in heterozygous mutation in the TIMELESS gene on chromosome 12q13.

Identifier: DOID:0061006
Synonyms: Advanced Sleep Phase Syndrome 4, Familial; FASPS4
Parent terms: is a advanced sleep phase syndrome
Evidence codes: IAGP association of genotype and phenotype

Genes annotated directly (1):
- TIMELESS (timeless circadian regulator): IAGP from OMIM
